GO term: regulation of skeletal muscle contraction by regulation of release of sequestered calcium ion
Species: Danio rerio
Database: Gene Ontology annotations
Description: Any process that modulates the frequency, rate or extent of skeletal muscle contraction via the regulation of the release of sequestered calcium ion by sarcoplasmic reticulum into cytosol. The sarcoplasmic reticulum is the endoplasmic reticulum of striated muscle, specialised for the sequestration of calcium ions that are released upon receipt of a signal relayed by the T tubules from the neuromuscular junction.
Identifier: GO:0014809
Parent terms: is a regulation of release of sequestered calcium ion into cytosol by sarcoplasmic reticulum; is a regulation of skeletal muscle contraction by calcium ion signaling
Aspect: biological process
Evidence codes: IBA biological aspect of ancestor

Genes annotated directly (2):
- casq1b (calsequestrin 1b): involved in, IBA
- casq1a (calsequestrin 1a): involved in, IBA
